# Ser/Thr protein kinase, TGFB receptor

Organism: Homo sapiens
Source: Harmonizome dataset InterPro Predicted Protein Domain Annotations
Set type: protein domain
Association: protein-protein domain associations by sequence similarity to domain signatures
Measurement: association by computational motif search

Genes (12):
- ACVR1 (activin A receptor type 1)
- ACVR1B (activin A receptor type 1B)
- ACVR1C (activin A receptor type 1C)
- ACVR2A (activin A receptor type 2A)
- ACVR2B (activin A receptor type 2B)
- ACVRL1 (activin A receptor like type 1)
- AMHR2 (anti-Mullerian hormone receptor type 2)
- BMPR1A (bone morphogenetic protein receptor type 1A)
- BMPR1B (bone morphogenetic protein receptor type 1B)
- BMPR2 (bone morphogenetic protein receptor type 2)
- TGFBR1 (transforming growth factor beta receptor 1)
- TGFBR2 (transforming growth factor beta receptor 2)

Link: https://www.ebi.ac.uk/interpro/entry/IPR000333
